regulation of RNA polymerase II regulatory region sequence-specific DNA binding
Homo sapiens, miEAA, miRPathDB GO Biological process mature

microRNAs (3):
hsa-miR-182-5p, hsa-miR-223-3p, hsa-miR-92a-1-5p
